Disease: autoimmune lymphoproliferative syndrome type 4
Species: Caenorhabditis elegans
Database: Alliance of Genome Resources disease annotations
Description: An autoimmune lymphoproliferative syndrome that has material basis in somatic mutation in the NRAS gene or the KRAS gene on chromosome 12p12.
Identifier: DOID:0110117
Synonyms: ALPS4; ALPS type 4; ALPS type IV; autoimmune lymphoproliferative syndrome type IV; RALD; RAS-associated autoimmune leukoproliferative disease
Parent terms: is a autosomal dominant disease; is a autoimmune lymphoproliferative syndrome
Evidence codes: IEA electronic annotation

Associated genes (1):
- let-60 (Ras protein let-60): implicated via orthology, IEA based on NRAS (Hsa)
